# Ski complex (GO:0055087)

Organism: Mus musculus
Source: miEAA, GO Annotations indirect mature

microRNAs (1):
- mmu-miR-1892
